# magnesium ion transport from cytosol to endoplasmic reticulum

Organism: Rattus norvegicus
Source: Gene Ontology annotations
Aspect: biological process
Evidence codes: IEA electronic annotation; ISO sequence orthology

The directed movement of magnesium ion from cytosol to endoplasmic reticulum.

Genes annotated directly (1):
- Tmem94 (transmembrane protein 94): involved in, IEA; ISO

Identifier: GO:0160176
Parent terms: is a cytosol to endoplasmic reticulum transport; is a magnesium ion transmembrane transport
